microRNA set: methylmalonate-semialdehyde dehydrogenase (acylating) activity (GO:0004491)
Species: Mus musculus
Database: miEAA, GO Annotations indirect mature

microRNAs (1):
- mmu-miR-17-5p
